SM2L.aaa
Caenorhabditis elegans, WormBase anatomy annotations

post-embryonic cell of pedigree SM2L.aaa

Identifier: WBbt:0007314
Parent terms: is a post-embryonic cell

Genes expressed here (1):
- dig-1 (Mesocentin): WBPaper00028377
